Organism: Homo sapiens
Source: DSigDB
Evidence: kinase inhibitor profiling, Roche panel

Targets (13):
- ABL1 (ABL proto-oncogene 1, non-receptor tyrosine kinase): Ki 1.99526 nM
- AURKA (aurora kinase A): Ki 6.30957 nM
- BLK (BLK proto-oncogene, Src family tyrosine kinase): Ki 5.01187 nM
- CSF1R (colony stimulating factor 1 receptor): Ki 3.16228 nM
- FGFR1 (fibroblast growth factor receptor 1): Ki 3.16228 nM
- FGFR3 (fibroblast growth factor receptor 3): Ki 3.98107 nM
- FLT1 (fms related receptor tyrosine kinase 1): Ki 0.316228 nM
- FLT3 (fms related receptor tyrosine kinase 3): Ki 1.58489 nM
- HIPK4 (homeodomain interacting protein kinase 4): Ki 12.5893 nM
- KIT (KIT proto-oncogene, receptor tyrosine kinase): Ki 3.16228 nM
- LCK (LCK proto-oncogene, Src family tyrosine kinase): Ki 6.30957 nM
- LYN (LYN proto-oncogene, Src family tyrosine kinase): Ki 3.98107 nM
- NTRK2 (neurotrophic receptor tyrosine kinase 2): Ki 6.30957 nM

Compound: Kinome_474
